# NONHSAG000104

Organism: Homo sapiens
Source: miEAA, NPInter mature

microRNAs (6):
hsa-miR-145-3p hsa-miR-199a-5p hsa-miR-199b-5p hsa-miR-223-3p hsa-miR-338-3p hsa-miR-9-5p
